Coprinellus radians: curated Gene Ontology annotations
Source: UniProt-GOA
Evidence codes: IDA direct assay

heme binding (molecular function, GO:0020037)
- APO (Aromatic peroxygenase): enables, IDA PMID:17601809

peroxidase activity (molecular function, GO:0004601)
- APO: enables, IDA PMID:17601809
